Gene list: PMC12310040-pone.0329226.s002.pdf-101-ATOH8_ATOH8
Species: Homo sapiens
Database: Harmonizome dataset Rummagene Transcription Factor Associations 2026
Study: PMC12310040
Set type: transcription factor
Association: gene-transcription factor associations from automated text-mining of biomedical literature
Measurement: association by text-mining

Genes (31):
ZNF445, ZNF184, ZNF668, ZNF319, ZNF816, FOXS1, HOXB13, ZNF41, TP53, ZNF165, ZNF790, CREB5, ZBTB34, SATB2, HOXB5, TCFL5, ZNF250, SNAPC4, ZNF160, ZNF337, TSHZ1, ZNF33B, ZNF23, ZNF75A, ZFP14,
ZNF140, E2F3, EEA1, ZNF134, ZNF397, SMAD3
